Organism: Homo sapiens
Source: Enrichr library PheWeb 2019
Set type: genes mapped to variants associated with a trait
Resource: http://pheweb.sph.umich.edu/

Genes (30):
- CCL16 (C-C motif chemokine ligand 16)
- RUSC2 (RUN and SH3 domain containing 2)
- RADIL (Rap associating with DIL domain)
- DLGAP2 (DLG associated protein 2)
- PLPPR5 (phospholipid phosphatase related 5)
- SNX7 (sorting nexin 7)
- MYH3 (myosin heavy chain 3)
- RP11-597K23.2
- C21orf91 (chromosome 21 open reading frame 91)
- IGFL4 (IGF like family member 4)
- ROBO2 (roundabout guidance receptor 2)
- SLC9A9 (solute carrier family 9 member A9)
- RBMS1 (RNA binding motif single stranded interacting protein 1)
- NKAIN2 (sodium/potassium transporting ATPase interacting 2)
- NOTCH4 (notch receptor 4)
- FAM181A (family with sequence similarity 181 member A)
- SLC25A33 (solute carrier family 25 member 33)
- NXPH1 (neurexophilin 1)
- NRN1 (neuritin 1)
- MSR1 (macrophage scavenger receptor 1)
- DIPK2A (divergent protein kinase domain 2A)
- YPEL5 (yippee like 5)
- PTPRT (protein tyrosine phosphatase receptor type T)
- ADGRL3 (adhesion G protein-coupled receptor L3)
- GAS7 (growth arrest specific 7)
- ULK4 (unc-51 like kinase 4)
- PTPN7 (protein tyrosine phosphatase non-receptor type 7)
- TCF4 (transcription factor 4)
- MYO18B (myosin XVIIIB)
- CHST9 (carbohydrate sulfotransferase 9)

Gene set: Noninflammatory disorders of ovary, fallopian tube, and broad ligament
